# 42069

Organism: Homo sapiens
Source: miEAA, NPInter precursor

microRNAs (3):
- hsa-mir-137
- hsa-mir-181c
- hsa-mir-181d
